# NuRD complex (GO:0016581)

Organism: Caenorhabditis elegans
Source: WormEnrichr library GO Cellular Component GeneRIF Predicted zscore
Set type: genes predicted for the term from their co-expression with genes already linked to it

Genes (200):
bmk-1, F54D5.5, ccep-97, dpy-27, swsn-1, nrd-1, citk-2, apr-1, ced-9, cdl-1, F13C5.2, lex-1, F36D3.1, sur-2, gei-6, ZK1053.4, cec-4, smc-4, let-418, sys-1, citk-1, snfc-5, ung-1, hel-1, rsp-2,
T05H4.11, hasp-1, mis-12, epg-7, set-2, inx-2, F12F6.1, wnk-1, E02D9.1, capg-1, spat-3, hrpa-1, unc-37, ubr-5, ani-1, wdr-5.1, top-1, skp-1, die-1, swsn-4, jmjd-2, asd-1, pcmd-1, efl-1, gon-4,
Y82E9BR.1, swsn-9, cdc-25.2, EEED8.15, T05H10.4, xpo-1, lin-54, swan-1, lin-65, T23C6.4, Y82E9BR.17, isw-1, ndc-80, ctr-9, alg-2, tres-1, phf-10, cdc-14, cyb-1, hmg-4, hsr-9, ztf-11, top-2, sex-1, C50F2.2,
F59E12.9, him-1, lin-35, chdp-1, cec-8, Y42H9AR.4, set-1, cht-1, swsn-7, bet-2, dsh-2, C17E4.20, swsn-2.2, pqn-65, panl-3, scc-1, F53H1.4, adr-1, brf-1, chd-3, scc-3, rad-54.L2, set-10, lsd-1, lsy-12,
mes-4, bed-1, smrd-1, pcn-1, mig-14, wrm-1, ubc-3, cdc-5L, C07D10.5, ham-3, sftb-1, prp-8, smc-3, attf-2, lin-53, unc-84, utx-1, div-1, lin-15B, rtfo-1, pig-1, cfim-2, hrpr-1, ZK154.5, cdk-4,
hlh-2, F48F7.6, rbr-2, mcm-7, amx-1, cec-5, tba-1, gfi-3, M02D8.3, chd-7, cyk-4, bub-3, htz-1, knl-2, nrde-3, dpy-22, rnp-6, tam-1, C35E7.5, F33H2.3, F44F1.6, cbp-1, spdl-1, kle-2, C01G6.3,
atz-1, dpff-1, baz-2, mab-20, aly-3, F44E2.7, swsn-6, sdc-1, pola-1, clsp-1, bath-9, kbp-2, K09E9.3, gei-4, C39B5.2, ceh-86, cdt-1, F16B12.6, acin-1, T26C12.3, epg-2, cya-1, spr-3, coh-1, pqe-1,
F33E2.5, pbrm-1, dpy-26, inx-3, hcp-6, set-21, dpl-1, mix-1, F28H6.4, ced-4, mcd-1, icp-1, emb-5, zen-4, taf-3, taf-1, penr-1, syf-3, arrd-1, C52B9.8, bltp-2, jhdm-1, cdh-4, rif-1.1, fbxc-51
